GO term: interleukin-2 receptor activity
Species: Xenopus tropicalis
Database: Gene Ontology annotations
Description: Combining with interleukin-2 and transmitting the signal from one side of the membrane to the other to initiate a change in cell activity.
Identifier: GO:0004911
Synonyms: IL-2 receptor activity; IL-2R
Parent terms: is a cytokine receptor activity
Aspect: molecular function
Evidence codes: IBA biological aspect of ancestor

Genes annotated directly (1):
- il2rb (interleukin 2 receptor subunit beta): enables, IBA
